Organism: Mus musculus
Source: Enrichr library Allen Brain Atlas
Set type: genes expressed above or below the brain average in a brain structure
Resource: http://www.brain-map.org/

Up-regulated or higher (301):
Oma1, Ngfr, Fam120b, Sox15, Efhc1, Trappc2l, Mip, Nr2f2, Avp, Mrpl27, Rhebl1, Fbf1, Nr1i3, Zfp598, Rcc1l, Slco4c1, Zbtb39, Kcnb2, Gpr62, Hspb8, Mical2, Lmo1, Nipsnap3a, Trappc5, Gucy2c,
Smc5, Kprp, Cgn, Mb, Cd300lf, Negr1, Cldnd2, Bcl9l, Alk, Entpd1, Ddah1, Mrpl44, Ccrl2, Nsl1, Sox21, Sdad1, Ung, Plekha1, Serpina9, MZT2A, Fstl5, Armc7, Slc25a32, Spryd4, Arf6,
Ndufv2, Ilkap, C6ORF165, Nr2c2ap, Tap2, B4galnt2, Tmem239, Sstr1, Myo1g, Acap3, Gpr152, Cdkl4, C9ORF171, Crygc, Nanos1, Isg20l2, Mypn, Megf11, Phf12, Dpep3, Zfp42, Dhrs1, Spatc1, Lenep, Sarnp,
Gbx1, Ehf, Prr15l, Slc1a7, Mettl15, Grap2, Guca2a, Trim26, Igbp1, Pabpc1l, Cntn1, Slc13a5, Col11a2, Ube2l6, Acvr2b, Tsga10ip, Atpaf2, Ntsr1, Eefsec, Amn1, Cd200r1, Dlx6, Tor1b, Tacr1, Runx1,
Hoxb1, Adra1a, Ptgr2, Hyal3, Itga2, Tkt, Scrg1, Cckar, Cnnm3, Lrrc55, Kcne4, Gtf2h4, Klhl10, Eya2, Lrrc25, Ngf, Ryr3, Ppif, Vwc2, Tmem81, Rpl21, Gucy2d, Cav1, Stmn3, Capn5,
Lrp2bp, Tmem45a, Mep1a, Bambi, Pou2af1, Dpm3, Il2rg, Cnfn, ZNF471, Lck, Tnni1, Has1, Krtcap2, Hirip3, SLC22A24, Eif4enif1, Noxa1, Pak2, Slc6a1, Lmbr1l, Cdo1, Mfng, Pqbp1, Mn1, Rfc3,
Gngt2, UGT2B10, Rassf7, Eif4a3, Fkbp3, Mro, Ptf1a, Deup1, Pbld1, Aldh18a1, Arx, Slc1a5, Cdc73, Psmd4, Cdt1, Hnmt, N4bp1, Pir, Npas3, Atg4a, Coq5, Mrgprx2, Pde10a, Cmtm7, Ocm,
Plekhn1, Bpifb3, Lypd6b, Ppwd1, Tcerg1, Tmem65, Fcer2a, Aifm1, Cklf, Pirt, Pias4, Nyx, Lancl3, Eif2b4, Il17a, Scrib, Dek, Kif3a, Aurkb, Sox2, Slc5a2, Crybb1, Npas1, Egln2, Rad54l2,
Rab3b, Mob3c, Riok2, C12ORF50, Prdx2, Lhx6, Slitrk4, Atp6v1e2, Lamp3, Disc1, Dach1, Ctnnal1, Chrnb2, Emid1, Ebf4, Hinfp, Btnl9, Ppp2ca, Echs1, CYP3A7, Magt1, Nuak1, Nfxl1, Kcnk13, Cxcl13,
Qpct, Postn, Klhl36, Ears2, Dock2, Pgm5, Slc6a15, Adss1, Fbxo8, Tcf21, Dmrt1, Marcksl1, Elmo1, C4ORF47, F8, Wdpcp, Gmnn, Mex3d, Mia2, Iapp, Meltf, Slc35h1, Pgd, Cox15, Aimp2,
Tgfbr2, Samd4, Septin14, Smtn, Ccdc77, Klhl5, Tmem213, Rmi1, Ropn1l, Pnmt, Rnpepl1, Zdhhc4, Pglyrp1, Insyn2a, Yrdc, Ptgfr, Tmed1, Drc11, Pdgfrl, Snx20, Cenpt, Slc44a4, Elfn1, Papolb, Tacr3,
C4ORF26, Ccnb1, C2cd3, Chek1, Ctss, Cuzd1, Afg1l, Rnf151, Cog8, Spata9, Ap2m1, Terf2ip, Rpa2, Dcaf17, Rad17, Vrk2, Rspo4, Tmem186, ZNF438, Spata13, Prelid3b, Fcgr2b, Otol1, Cldn8, Tk1,
Sh2b2

Down-regulated or lower (300):
Tgs1, Prdm6, Klhl34, Nrk, Jam2, Mid1, Mpp7, Psd4, Hecw1, Avpr2, Ercc6l, Kdm4c, Rhof, Or52b4, Ccdc90b, Gucy1b1, Blzf1, Ninj2, Cep72, Or4b1, Upf2, Cxcr4, Myl1, Pus7l, Or52d1,
Lvrn, Wnt6, Ptx4, Zfp580, Tex12, Sprr1a, Tfam, Trpm5, Mageb18, Tmem74, Mrgprg, Smarcd2, Hoxd4, Fbxw8, Lsm14b, Krt84, ZNF469, C14ORF166, Nup210, Icmt, Etfb, Plcxd3, Clec10a, Veph1, Ramp2,
C15ORF27, Brdt, Myct1, Cebpg, Exosc1, Tbc1d8b, Svopl, Tlx2, Ncapg, Cbln3, Nsun6, Chtf18, Aspm, Fam98b, Stk31, Ceacam20, Rnf144a, LOC102723899, Pigp, Slc12a4, Ahctf1, C17ORF74, Sgo2a, Adam11, Spef1,
Exph5, Pabir2, Gfral, Iqcg, Hp, Il11ra1, Aifm3, Mkks, Pak1ip1, Srd5a3, C17ORF98, Slc2a2, Pdp2, Cpd, Xbp1, Nbeal2, Ift122, Gtf2a1, Tle6, Rttn, Kcp, Pla2g1b, Il36a, Thsd4, Myod1,
Ccnl1, Ulbp1, Lims1, Zpbp, Mfsd2a, Xrra1, Rin3, LOC100506944, Or6k2, Or10w1, Iqcj, Aadacl4, Sec24b, Zdhhc21, Zfp354b, Tnfsf14, Polr2a, Lpar3, Fnip2, Lig3, Matn3, Fam174a, Hus1b, Apcs, Apoa5,
Nrip2, Ring1, C12ORF65, Ifne, ZNF519, Ppic, Foxc1, Arhgap42, Adgrd1, Tceal7, Fgf16, Tbx3, Mars2, Clybl, Sall3, Abcg8, Rd3, Nlrp9b, Bysl, Msx1, Zbtb42, Klrb1, Slc38a12, Zcchc3, C4ORF17,
Lmf1, Slc5a8, Zbtb1, Gpr179, Dand5, Tgfb1, Fgf13, Casp9, Kcng4, Tas1r1, Kcnk7, Lrrc36, Cib3, Ptprm, Cd55, Dytn, Hdx, Mapk15, Prodh2, Xkr5, Zbtb4, Xpc, Boc, Slc26a5, Tas2r142-ps5,
ZNF286A, Terf2, Tc2n, Snrnp35, Abt1, Grp, Cimap1d, C4ORF50, Pold4, Prpf40b, Ss18, Ccdc38, Mall, Ros1, Prom2, C22ORF23, Ndufaf2, Krt17, Slc28a1, C16ORF62, Gp6, Ftmt, Pudp, Cngb3, Tektl1,
Cyp17a1, ZNF395, Avl9, Pid1, Rpl30, Slc7a13, Cables1, Fut4, CYP2C9, Cldn22, Pin1, Cdk5rap2, Igfbp5, C21ORF62, Hexim2, Adamts2, Morn1, Igf1, Slc11a1, Slurp1, Dpm2, Rsad2, Casp8ap2, Zfp407, Thsd1,
Zw10, Vipr2, Bcl3, Zik1, Ttc36, CMTM2, Ssbp3, Ntrk3, Scgb1a1, Glud1, Pnma5, Slc22a15, C12ORF71, Nkd1, Nt5dc1, Skic3, Nccrp1, Dpy19l2, Ctla4, Bbs1, Yars2, Slc2a8, Cyp39a1, Septin2, Gga3,
Pla2g4f, SLCO6A1, Zkscan6, Xkr8, Ehmt2, Pola1, Fmnl3, Krt6b, Ube2e1, Lgals3, Cndp1, Col4a6, Ssh1, KIAA0391, Nprl3, Serpinb12, Glis3, Adam17, Adgrv1, Snn, Cd63, Nol4, Cbln1, Pcbd2, Kcnj13,
Oasl2, Glt1d1, Rcor2, Rhpn1, Cntln, Ak4, Lgals2, Avil, Pgc, Ankrd44, C11ORF97, C16ORF86, Mc3r, Orai2, Dnali1, Adamtsl2, Asb5, Best1, Zfp667, Qrich2, Wnt3, Mocs3, Cox4i2, Zdhhc16, Chrac1

Gene set: magnocellular diagonal band nucleus
